thrombocytopenia 4
Homo sapiens, GenCC gene-disease validity submissions

Identifier: MONDO:0012775

Genes (1):
- CYCS (cytochrome c, somatic): moderate (autosomal dominant, Ambry Genetics); limited (autosomal dominant, ClinGen) PMID:8689682 PMID:18345000; strong (autosomal dominant, Labcorp Genetics (formerly Invitae)) PMID:18345000 PMID:21192676
